Organism: Mus musculus
Source: MSigDB 2026.2.Mm, Mammalian Phenotype Ontology

Members (30):
- Fermt3 (fermitin family member 3)
- Gnaz (guanine nucleotide binding protein, alpha z subunit)
- Ptgs2 (prostaglandin-endoperoxide synthase 2)
- Nbeal2 (neurobeachin-like 2)
- Itgb3 (integrin beta 3)
- P2ry12 (purinergic receptor P2Y, G-protein coupled 12)
- Scube1 (signal peptide, CUB domain, EGF-like 1)
- Mfap2 (microfibrillar-associated protein 2)
- Ptgs1 (prostaglandin-endoperoxide synthase 1)
- Fads2 (fatty acid desaturase 2)
- Mink1 (misshapen-like kinase 1 (zebrafish))
- Mertk (MER proto-oncogene tyrosine kinase)
- Pf4 (platelet factor 4)
- Tspan18 (tetraspanin 18)
- F2 (coagulation factor II)
- F2rl2 (coagulation factor II thrombin receptor like 2)
- Kng1 (kininogen 1)
- Cd36 (CD36 molecule)
- Pik3cg (phosphatidylinositol-4,5-bisphosphate 3-kinase catalytic subunit gamma)
- Gp1bb (glycoprotein Ib, beta polypeptide)
- Mmrn1 (multimerin 1)
- Vwf (Von Willebrand factor)
- Gas6 (growth arrest specific 6)
- Pik3c2a (phosphatidylinositol-4-phosphate 3-kinase catalytic subunit type 2 alpha)
- Ptger3 (prostaglandin E receptor 3 (subtype EP3))
- Fundc2 (FUN14 domain containing 2)
- P2ry1 (purinergic receptor P2Y, G-protein coupled 1)
- F2rl3 (F2R like thrombin or trypsin receptor 3)
- Rap1b (RAS related protein 1b)
- Ano6 (anoctamin 6)

Gene set: MP_DECREASED_SUSCEPTIBILITY_TO_INDUCED_THROMBOSIS
decreased frequency, rate or severity of thrombus formation following stimulation of thrombosis by an external agent
Exact source: MP:0031120
